Set: PMC3564263-msb201265-s7.xls-Up-regulated genes-Cell Motion
Species: Homo sapiens
Database: Enrichr library Rummagene signatures
Study: PMC3564263
Set type: gene sets mined from supplementary tables of open-access papers
Resource: https://rummagene.com/

Labelled up (32):
- JAK2 (Janus kinase 2)
- LMO4 (LIM domain only 4)
- PCDH8 (protocadherin 8)
- LIMA1 (LIM domain and actin binding 1)
- PCDH19 (protocadherin 19)
- LHX2 (LIM homeobox 2)
- ENC1 (ectodermal-neural cortex 1)
- CDH2 (cadherin 2)
- FGF1 (fibroblast growth factor 1)
- SP3 (Sp3 transcription factor)
- ABL2 (ABL proto-oncogene 2, non-receptor tyrosine kinase)
- BFSP1 (beaded filament structural protein 1)
- TMIGD1 (transmembrane and immunoglobulin domain containing 1)
- MYH9 (myosin heavy chain 9)
- FGF4 (fibroblast growth factor 4)
- ARFIP1 (ARF interacting protein 1)
- TSPAN33 (tetraspanin 33)
- NEO1 (neogenin 1)
- TWF2 (twinfilin actin binding protein 2)
- ROBO1 (roundabout guidance receptor 1)
- DST (dystonin)
- PLEKHG1 (pleckstrin homology and RhoGEF domain containing G1)
- ARHGAP8 (Rho GTPase activating protein 8)
- MYO10 (myosin X)
- CDKL4 (cyclin dependent kinase like 4)
- CDH3 (cadherin 3)
- TUBB2B (tubulin beta 2B class IIb)
- RYK (receptor like tyrosine kinase)
- ELMO1 (engulfment and cell motility 1)
- EPHB3 (EPH receptor B3)
- DCC (DCC netrin 1 receptor)
- CDK9 (cyclin dependent kinase 9)
